Organism: Homo sapiens
Source: DSigDB
Evidence: PubChem bioassay activity

Targets (33):
- GFER (growth factor, augmenter of liver regeneration)
- HNF4A (hepatocyte nuclear factor 4 alpha)
- MAP4K2 (mitogen-activated protein kinase kinase kinase kinase 2)
- HNF4G (hepatocyte nuclear factor 4 gamma)
- TNNC1 (troponin C1, slow skeletal and cardiac type)
- RORC (RAR related orphan receptor C)
- RAD52 (RAD52 DNA repair protein)
- NR4A2 (nuclear receptor subfamily 4 group A member 2)
- ATXN2 (ataxin 2): Potency 39.8107 uM
- ESR1 (estrogen receptor 1): Ratio Potency (uM) 0.00840245 uM; ER Potency (uM) 0.0545925 uM; Potency 0.0687 uM; Potency 61.812 uM
- UBE2N (ubiquitin conjugating enzyme E2 N)
- MDM4 (MDM4 regulator of p53)
- VDR (vitamin D receptor)
- PPARD (peroxisome proliferator activated receptor delta)
- MDM2 (MDM2 proto-oncogene)
- THRA (thyroid hormone receptor alpha)
- KCNQ1 (potassium voltage-gated channel subfamily Q member 1)
- NR5A1 (nuclear receptor subfamily 5 group A member 1)
- RXRA (retinoid X receptor alpha)
- NR4A3 (nuclear receptor subfamily 4 group A member 3)
- TNNT2 (troponin T2, cardiac type)
- NPSR1 (neuropeptide S receptor 1): Potency 10.0 uM
- CYP19A1 (cytochrome P450 family 19 subfamily A member 1): Potency 0.0217 uM
- RORA (RAR related orphan receptor A)
- APAF1 (apoptotic peptidase activating factor 1)
- BAZ2B (bromodomain adjacent to zinc finger domain 2B): Potency 44.6684 uM
- IDH1 (isocitrate dehydrogenase (NADP(+)) 1): Potency 16.3601 uM
- NR1H2 (nuclear receptor subfamily 1 group H member 2)
- ESRRG (estrogen related receptor gamma)
- NR2F1 (nuclear receptor subfamily 2 group F member 1)
- TDP1 (tyrosyl-DNA phosphodiesterase 1): Potency 14.581 uM
- ESR2 (estrogen receptor 2)
- TNNI3 (troponin I3, cardiac type)

Compound: 4-Hydroxytamoxifen
